# Arixtra

Organism: Homo sapiens
Source: DSigDB
Evidence: text mining of abstracts

Genes named with it (6):
- SERPINA5 (serpin family A member 5): PMID 21550908, 22257813, 23922509, 21838659, 24337310
- F9 (coagulation factor IX): PMID 24359588, 19943881, 21304293, 20528873, 20062934, 22192174
- PF4V1 (platelet factor 4 variant 1): PMID 21083474, 24671506, 24671506, 20050998, 21781246, 21990651
- HBB (hemoglobin subunit beta): PMID 21803529, 23145762, 22270404, 23876378, 23456539
- PLA2G15 (phospholipase A2 group XV): PMID 19943881, 21517672, 22430741, 24060465, 20602250, 20802329
- F3 (coagulation factor III, tissue factor): PMID 22687701, 21725623, 21781246, 21851967, 19625181, 20492473
